# arachidonate epoxygenase activity

Organism: Gallus gallus
Source: Gene Ontology annotations
Aspect: molecular function
Evidence codes: IBA biological aspect of ancestor; IDA direct assay

Catalysis of an NADPH- and oxygen-dependent reaction that converts arachidonic acid to a cis-epoxyeicosatrienoic acid.

Genes annotated directly (1):
- CYP1A2 (cytochrome P450, family 1, subfamily A, polypeptide 2): enables, IDA (occurs in kidney; occurs in liver; has input uroporphyrinogen; has output uroporphyrin; part of response to 3-methylcholanthrene) PMID:9224771

Genes annotated directly: enables, IBA (4):
CYP2C18 CYP2C23a CYP2C18L CYP2C23b

Identifier: GO:0008392
Synonyms: arachidonic acid epoxygenase activity
Parent terms: is a arachidonate monooxygenase activity
